Proteolysis proteasome: other
Caenorhabditis elegans, WormCat

Genes (23):
- ubxn-5 (UBX domain-containing protein 5)
- T09B4.2 (Torsin-1B)
- ubxn-3 (UBX domain-containing protein 3)
- npl-4.2 (Nuclear protein localization protein 4 homolog 2)
- intk-1 (INTaKe)
- ufc-1 (Ubiquitin-fold modifier-conjugating enzyme 1)
- ubxn-4 (UBX domain-containing protein 4)
- psme-3 (Proteasome activator PA28 C-terminal domain-containing protein;Proteasome activator complex subunit 3)
- T28B8.4 (Proteasome activator complex subunit 4)
- F49C12.9 (UBA domain-containing protein)
- ubxn-6 (UBX domain-containing protein 6)
- rfl-1 (NEDD8-activating enzyme E1 catalytic subunit)
- utp-20 (DRIM domain-containing protein)
- Y57E12AL.6 (uncharacterized protein)
- ubxn-2 (SEP domain-containing protein;UBX domain-containing protein;UBX domain-containing protein 2)
- ubxn-1 (UBX domain-containing protein 1)
- chn-1 (E3 ubiquitin-protein ligase CHIP)
- T28B8.3 (DUF3437 domain-containing protein;Proteasome activator complex subunit 4 C-terminal domain-containing protein)
- npl-4.1 (Nuclear protein localization protein 4 homolog 1)
- tpp-2 (Tripeptidyl-peptidase 2)
- psme-4 (Proteasome activator complex subunit 4)
- Y39G10AR.9 (WD_REPEATS_REGION domain-containing protein)
- ufd-2 (Ubiquitin conjugation factor E4 ufd-2)
